Life stage: 114 min post first-cleavage Ce
Species: Caenorhabditis elegans
Database: WormBase development annotations
Description: The time period encompassing the 114th minute post first cleavage at 20 Centigrade with respect to Sulston's lineage tree.
Identifier: WBls:0000225
Parent terms: is a occurrent; is a C. elegans life stage occurring during gastrulation; part of gastrulating embryo Ce

Genes expressed at this stage: WBPaper00040986 (25):
aptf-4, B0310.2, egl-27, end-3, F38C2.7, his-72, hlh-1, hlh-26, hmg-11, hnd-1, hsp-3, lsy-27, med-2, nhr-2, pal-1, pes-1, pha-4, ref-1, sdz-28, sdz-38, sea-1, tbx-11, tbx-38, tbx-8, tps-2
